# hsa-miR-548ab

Organism: Homo sapiens
Source: DIANA-TarBase v9

Targets supported by HITS-CLIP (4):
DPP8 LMBR1 ZRANB2 CNR1
